Organism: Bos taurus
Source: Gene Ontology annotations
Aspect: biological process
Evidence codes: IBA biological aspect of ancestor; IEA electronic annotation; ISS sequence or structural similarity

Genes annotated directly (5):
- BCL3 (BCL3 transcription coactivator): involved in, ISS; IEA
- IKBKG (inhibitor of nuclear factor kappa B kinase regulatory subunit gamma): involved in, ISS
- NFKB1 (nuclear factor kappa B subunit 1): involved in, IBA
- RIPK2 (receptor interacting serine/threonine kinase 2): involved in, ISS; IEA
- TLR9 (toll like receptor 9): involved in, IBA; IEA

Genes annotated directly: involved in, IEA (15):
CARD11, CREBBP, EP300, IRAK1, NFKB2, NLRC3, NOD2, RELA, RIPK1, TAB2, TAB3, TLR7, TRADD, TRAF6, TRIM8

Further genes annotated to more specific terms (1):
- MAP3K7 (mitogen-activated protein kinase kinase kinase 7)

GO term: canonical NF-kappaB signal transduction
An intracellular signaling cassette characterized by the I-kappaB-kinase (IKK)-dependent activation of NF-kappaB, also known as the canonical NF-kappaB signaling cascade. The cascade begins with activation of a trimeric IKK complex (consisting of catalytic kinase subunits IKKalpha and/or IKKbeta, and the regulatory scaffold protein NEMO) and ends with the regulation of transcription of target genes by NF-kappaB. In a resting state, NF-kappaB dimers are bound to I-kappaB proteins, sequestering NF-kappaB in the cytoplasm. Phosphorylation of I-kappaB targets I-kappaB for ubiquitination and proteasomal degradation, thus releasing the NF-kappaB dimers, which can translocate to the nucleus to bind DNA and regulate transcription. The canonical NF-kappaB pathway is mainly stimulated by proinflammatory cytokines such as IL-1beta, tumor necrosis factor (TNF)-alpha, antigen ligands, and toll-like receptors (TLRs).
Identifier: GO:0007249
Synonyms: canonical NF-kappaB signaling cascade; I-kappaB kinase/NF-kappaB cascade; I-kappaB kinase/NF-kappaB signal transduction; I-kappaB kinase/NF-kappaB signaling
Parent terms: is a intracellular signaling cassette
Child terms with annotated genes: I-kappaB phosphorylation (1)
